# semaphorin receptor activity (GO:0017154)

Organism: Homo sapiens
Source: miEAA, GO Annotations indirect mature

microRNAs (319):
hsa-let-7a-5p, hsa-let-7b-5p, hsa-let-7c-5p, hsa-let-7d-5p, hsa-let-7e-5p, hsa-let-7f-5p, hsa-let-7g-5p, hsa-let-7i-5p, hsa-miR-1-3p, hsa-miR-103b, hsa-miR-105-5p, hsa-miR-106b-5p, hsa-miR-10b-5p, hsa-miR-1178-3p, hsa-miR-1184, hsa-miR-1207-3p, hsa-miR-1207-5p, hsa-miR-1226-3p, hsa-miR-1233-5p, hsa-miR-1238-3p, hsa-miR-124-3p, hsa-miR-1249-5p, hsa-miR-1253, hsa-miR-1255a, hsa-miR-1255b-5p,
hsa-miR-125b-5p, hsa-miR-1270, hsa-miR-1273h-5p, hsa-miR-1285-3p, hsa-miR-1287-5p, hsa-miR-1307-5p, hsa-miR-130b-5p, hsa-miR-1321, hsa-miR-1324, hsa-miR-1343-3p, hsa-miR-146a-3p, hsa-miR-148a-3p, hsa-miR-149-3p, hsa-miR-152-3p, hsa-miR-154-3p, hsa-miR-155-5p, hsa-miR-1587, hsa-miR-16-5p, hsa-miR-17-5p, hsa-miR-181a-5p, hsa-miR-1827, hsa-miR-186-5p, hsa-miR-1909-3p, hsa-miR-1910-3p, hsa-miR-1914-3p,
hsa-miR-193b-3p, hsa-miR-196a-3p, hsa-miR-196a-5p, hsa-miR-1976, hsa-miR-199a-5p, hsa-miR-199b-5p, hsa-miR-19a-3p, hsa-miR-19b-3p, hsa-miR-202-3p, hsa-miR-204-3p, hsa-miR-206, hsa-miR-20a-5p, hsa-miR-20b-5p, hsa-miR-214-3p, hsa-miR-218-5p, hsa-miR-222-3p, hsa-miR-2276-5p, hsa-miR-25-3p, hsa-miR-26a-5p, hsa-miR-26b-5p, hsa-miR-27a-3p, hsa-miR-27b-3p, hsa-miR-299-5p, hsa-miR-30a-5p, hsa-miR-30b-3p,
hsa-miR-30b-5p, hsa-miR-30c-5p, hsa-miR-30d-5p, hsa-miR-30e-5p, hsa-miR-3117-5p, hsa-miR-3124-3p, hsa-miR-3130-3p, hsa-miR-3135b, hsa-miR-3143, hsa-miR-3144-5p, hsa-miR-3163, hsa-miR-3165, hsa-miR-3166, hsa-miR-3183, hsa-miR-3184-5p, hsa-miR-3187-5p, hsa-miR-3191-3p, hsa-miR-3192-5p, hsa-miR-32-5p, hsa-miR-3202, hsa-miR-320a-3p, hsa-miR-331-3p, hsa-miR-335-5p, hsa-miR-338-3p, hsa-miR-338-5p,
hsa-miR-342-3p, hsa-miR-3612, hsa-miR-3620-5p, hsa-miR-363-3p, hsa-miR-3663-5p, hsa-miR-367-3p, hsa-miR-3689a-3p, hsa-miR-3689b-3p, hsa-miR-3689c, hsa-miR-3689d, hsa-miR-369-3p, hsa-miR-3691-5p, hsa-miR-374a-5p, hsa-miR-374b-5p, hsa-miR-374c-5p, hsa-miR-376b-5p, hsa-miR-376c-5p, hsa-miR-378g, hsa-miR-3911, hsa-miR-3927-3p, hsa-miR-423-5p, hsa-miR-425-5p, hsa-miR-4252, hsa-miR-4267, hsa-miR-4270,
hsa-miR-4271, hsa-miR-4287, hsa-miR-4302, hsa-miR-4310, hsa-miR-4314, hsa-miR-4316, hsa-miR-4325, hsa-miR-4327, hsa-miR-4434, hsa-miR-4441, hsa-miR-4451, hsa-miR-4458, hsa-miR-4469, hsa-miR-4486, hsa-miR-4492, hsa-miR-4498, hsa-miR-4500, hsa-miR-4510, hsa-miR-4516, hsa-miR-4524b-3p, hsa-miR-4534, hsa-miR-4537, hsa-miR-455-3p, hsa-miR-4646-5p, hsa-miR-4649-5p,
hsa-miR-4652-5p, hsa-miR-4656, hsa-miR-4666a-5p, hsa-miR-4666b, hsa-miR-4668-5p, hsa-miR-4675, hsa-miR-4683, hsa-miR-4685-3p, hsa-miR-4695-5p, hsa-miR-4709-3p, hsa-miR-4710, hsa-miR-4716-3p, hsa-miR-4717-3p, hsa-miR-4719, hsa-miR-4723-3p, hsa-miR-4725-3p, hsa-miR-4728-5p, hsa-miR-4738-3p, hsa-miR-4739, hsa-miR-4741, hsa-miR-4752, hsa-miR-4753-3p, hsa-miR-4756-5p, hsa-miR-4763-3p, hsa-miR-4785,
hsa-miR-4789-3p, hsa-miR-4793-3p, hsa-miR-4795-5p, hsa-miR-4802-5p, hsa-miR-484, hsa-miR-486-3p, hsa-miR-486-5p, hsa-miR-487a-3p, hsa-miR-490-3p, hsa-miR-493-3p, hsa-miR-498-5p, hsa-miR-5001-5p, hsa-miR-5002-3p, hsa-miR-5011-3p, hsa-miR-503-3p, hsa-miR-508-5p, hsa-miR-511-5p, hsa-miR-5189-3p, hsa-miR-5189-5p, hsa-miR-5194, hsa-miR-5197-3p, hsa-miR-519d-3p, hsa-miR-543, hsa-miR-548ae-3p, hsa-miR-548ah-3p,
hsa-miR-548aj-3p, hsa-miR-548am-3p, hsa-miR-548aq-3p, hsa-miR-548j-3p, hsa-miR-548x-3p, hsa-miR-552-3p, hsa-miR-5586-3p, hsa-miR-5589-5p, hsa-miR-561-5p, hsa-miR-5691, hsa-miR-5692b, hsa-miR-5692c, hsa-miR-5694, hsa-miR-5703, hsa-miR-601, hsa-miR-603, hsa-miR-6077, hsa-miR-612, hsa-miR-6127, hsa-miR-6129, hsa-miR-6130, hsa-miR-6131, hsa-miR-6133, hsa-miR-6134, hsa-miR-615-3p,
hsa-miR-620, hsa-miR-642a-5p, hsa-miR-6499-3p, hsa-miR-650, hsa-miR-6511a-5p, hsa-miR-6512-3p, hsa-miR-6512-5p, hsa-miR-6516-5p, hsa-miR-655-3p, hsa-miR-661, hsa-miR-670-3p, hsa-miR-6716-5p, hsa-miR-6720-5p, hsa-miR-6722-3p, hsa-miR-6729-5p, hsa-miR-6734-5p, hsa-miR-6741-3p, hsa-miR-6741-5p, hsa-miR-6742-3p, hsa-miR-6744-5p, hsa-miR-6754-5p, hsa-miR-6758-5p, hsa-miR-6760-5p, hsa-miR-6768-5p, hsa-miR-6769b-3p,
hsa-miR-6778-5p, hsa-miR-6779-5p, hsa-miR-6780a-3p, hsa-miR-6780a-5p, hsa-miR-6780b-5p, hsa-miR-6781-5p, hsa-miR-6783-3p, hsa-miR-6785-5p, hsa-miR-6786-5p, hsa-miR-6787-3p, hsa-miR-6794-5p, hsa-miR-6797-5p, hsa-miR-6799-5p, hsa-miR-6805-3p, hsa-miR-6808-5p, hsa-miR-6810-5p, hsa-miR-6817-3p, hsa-miR-6825-5p, hsa-miR-6828-5p, hsa-miR-6829-5p, hsa-miR-6830-5p, hsa-miR-6831-5p, hsa-miR-6845-3p, hsa-miR-6849-3p, hsa-miR-6851-5p,
hsa-miR-6852-5p, hsa-miR-6856-5p, hsa-miR-6860, hsa-miR-6861-5p, hsa-miR-6867-3p, hsa-miR-6873-3p, hsa-miR-6878-5p, hsa-miR-6880-5p, hsa-miR-6881-3p, hsa-miR-6883-5p, hsa-miR-6885-3p, hsa-miR-6892-3p, hsa-miR-6893-5p, hsa-miR-6894-5p, hsa-miR-7106-5p, hsa-miR-7110-3p, hsa-miR-7111-3p, hsa-miR-7112-5p, hsa-miR-7113-3p, hsa-miR-7154-3p, hsa-miR-7156-3p, hsa-miR-7157-5p, hsa-miR-762, hsa-miR-765, hsa-miR-766-3p,
hsa-miR-766-5p, hsa-miR-767-5p, hsa-miR-7703, hsa-miR-7847-3p, hsa-miR-7851-3p, hsa-miR-7853-5p, hsa-miR-7977, hsa-miR-8056, hsa-miR-8071, hsa-miR-8082, hsa-miR-8485, hsa-miR-9-5p, hsa-miR-92a-3p, hsa-miR-92b-3p, hsa-miR-93-3p, hsa-miR-93-5p, hsa-miR-939-3p, hsa-miR-940, hsa-miR-98-5p
